# BHLHE22 (basic helix-loop-helix family member e22)

Organism: Homo sapiens
Source: ChEA3, ReMap ChIP-seq library
Content: genes near the strongest ChIP-seq peaks of the factor, merged over experiments

Putative targets (1444):
CBFA2T3, LINC02132, MIR4669, MIR6774, TMEM210, LRRC26, MIR3621, LSP1, MIR4298, ALDH3B1, WNT10A, CYBA, MIR6069, TRIM8, UNC93B1, MIR3909, PIEZO1, TNNI2, BCL7A, MVD, SNAI3-AS1, MIR6775, CDT1, VEGFB, DNAJC4,
MIR4316, CARNS1, FKBP2, PPP1CA, TRPT1, IL17C, NUDT22, SELPLG, PRKCD, RPS6KB2, CST3, PLXNB2, INTS1, RPS6KB2-AS1, LINC02288, MXD3, MIR7847, ANAPC2, C10orf105, PTPRCAP, SSNA1, APRT, LINC01993, PPP1R14B, TBC1D10C,
IRF8, TAGLN2, TRAF4, SH2B3, IRF2BPL, NDUFS8, ARID3A, GNA15, NHERF2, PLEC, INF2, FBRSL1, SLCO4A1, IQSEC1, FAM89B, ZNRD2, ZNRD2-DT, SNAI3, SH3BGRL3, EHBP1L1, FERMT3, LINC01700, RAPGEF3, MIR4667, ADAM33,
MIR7113, ZFP36L2, ITM2C, LINGO3, RELT, CORO1B, LTBP3, ARHGAP45, SLC48A1, PLCB3, LINC01126, PRELID1, RAB24, ANKRD33B, JSRP1, OAZ1, MIR4710, MIR7850, ABCA7, GADD45B, MIR4691, MAFK, CXXC5-AS1, MIR661, LINC01775,
LMNB2, CLMB, BRF1, MIR4736, ID1, MYBPH, DEF8, SECTM1, TESK1, MIR3193, MIR4648, PWWP2B, MIR7846, CXXC5, PEAK3, TNFRSF1B, GAS6, GAS6-DT, RN7SL752P, TSC2, MKNK2, NSMF, LAPTM5, ATG101, NTHL1,
LMAN2, MIR142, TLCD1, RHOF, IRF5, SYT8, LINC01089, MIR339, KISS1R, WNT6, SETD1B, SGCA, KLC2, MIR4321, PLCG2, BMF-AS1, PSAP, CYP2W1, RASA3-IT1, IL40, LINC02870, CD7, AMH, SIGLEC1, NEK8,
RORC, PACSIN1, TSPOAP1, MIR5189, RGS14, ST6GALNAC6, RN7SL219P, RAB1B, CHI3L1, NKILA, ADAT3, SCAMP4, OR7E47P, CASTOR1, TCIRG1, FAAP100, SPATA2L, PLAAT3, MEF2D, CENPBD1P, RNU6-1238P, E2F2, RNU6ATAC7P, MIR4420, GRINA,
TNFRSF18, ELL, SYNGR2, CDK9, MIR3960, FPGS, CNN2, C2CD4D, KLHDC4, MIR7114, SNORD4B, TNFRSF4, CNIH2, NPW, FAM78A, MIR193A, LINC02280, ZNF598, MIR4505, LIMD1, MIR4740, SNORD42A, PMEPA1, MIR4724, HMOX1,
ATP6V0C, NADK, HERPUD1, RN7SL391P, COX19, CIRBP-AS1, R3HDM4, CIRBP, RARA-AS1, TSPOAP1-AS1, PDGFA, SLCO4A1-AS1, ANKRD13D, NEK6, SNORD4A, CYTH4, BRAT1, ORAI2, ZBTB18, PPP1R9B, ARFRP1, PLEKHJ1, MIR6789, SF3A2, CD300LD,
GFRA4, MIR1227, DDIT4-AS1, KIAA1614-AS1, MIR885, MAPKAPK2, ZGPAT, SH2D3C, RNU7-38P, TNFRSF1A, LINC02205, NCOR2, XXYLT1-AS1, TACC3, LIME1, TMEM129, SLC2A1-DT, LINC01353, LINC01814, LAT2, RNU4-30P, SLC2A1, KCNH2, IGSF9, BAIAP2,
DDIT4, LDHD, BAIAP2-DT, LFNG, POLM, VPS9D1-AS1, EEIG1, FAM174C, NAA40, RNU6-430P, PTCRA, MYEOV, RNU6-2, FSCN2, LASP1, RN7SL45P, TMEM259, TEX19, SLC2A9, LINC02247, RXRA, IQCE, MIR3186, HRH2, MIDN,
CTRB1, ATP6V0E2, OSM, REPIN1, SNORD42B, MIR7155, ST6GALNAC4, ZFPM1, BTG2-DT, ENTPD8, MIR3925, BTG2, IZUMO4, MIR6838, CD72, ADGRA2, MOB3A, SH3BP1, RFC2, PACS2, RNU6-710P, TMC6, MIR1228, CCDC88B, HCFC1-AS1,
BTBD2, BLK, SNAP47-AS1, CABP4, SLC7A6, RNU1-88P, VAV2, MIR6771, HCFC1, RNU6-384P, LINC02166, TMEM187, NAPA-AS1, KPTN, ACTG1, RPL23A, GPR152, RNU1-32P, GPR132, ZNF775, CAPN10-DT, CAPN10, DENND6B, RPS6KA4, MFNG,
SUPT4H1, DRC10, CMKLR1, TPCN1, VPS37B, MIR4748, MSRB1, AMDHD2, TMC8, LINC01451, VSIR, PPP1R37, MIR4725, P4HB, NXPH4, SLC2A4RG, ADAP1, MIR365B, RNF166, RN7SKP211, CTU2, ZNF276, MIR7159, GEMIN7-AS1, TMEM53,
ARMH1, MBTPS1, MIR4285, B4GALT1-AS1, RAB34, MIR4432, VPS9D1, ACSF3, LINC01016, MIR4425, B4GALT1, SH2B2, TRABD, BAHCC1, CIITA, CFAP45, HSP90AB1, MIR4259, ARHGDIA, MTSS2, CXCR3, NEK2, KIAA0930, BHLHE40-AS1, FMNL1,
MIR4287, AEBP1, GPR146, LIF, ADGRG5, MIR1237, BTBD19, CTRB2, CCDC102A, BHLHE40, CD300E, TRIM47, ATP5F1D, DYNLT4, MIR6779, LIF-AS1, THEMIS2, TXN2, MIR6753, LINC00996, ID3, CNPY3, RNU6-761P, MIR4525, SLC34A1,
MELTF, EP400P1, CD300LD-AS1, RNU6-23P, RASA3, MIR4526, SIT1, MIR4432HG, PLA2G15, SLC15A4, DGKZ, GGA1, PTGIR, SFTPB, ARL5C, ZBTB7B, RARA, KIAA0513, AK1, SPPL2B, LSM7, MIR3202-1, TPRN, FAM53B-AS1, GRIN1,
TRAF1, ST3GAL2, FCSK, RAB40B, ATP6V0E2-AS1, TEX22, SOCS3, THEM5, PGAM2, TNIP1, SSBP4, ISG20, PLK3, NOXA1, TNS3, MIR7108, EXD3, SSH3, NIBAN3, MIR6813, KCNK16, STAT5A, PRR15L, TNFRSF6B, LINC01547,
SLX9, TWF2, UTS2R, YIF1A, SLC7A5, KCNK7, SLBP, GNG8, MARK4, SLC29A1, BMF, GEMIN7, SDF4, RNU6-1262P, LINC01800, B3GALT6, CPT1A, REEP6, PCSK4, MIR6881, CEP295NL, S1PR4, SULF2, LINC00528, LINC02090,
ABHD14A, MIR3138, INPPL1, CRTC1, CDCA3, USP5, SAPCD2, TBC1D24, DENND3, RASSF2, PDGFB, CBARP, ENTPD2, NPDC1, HM13-AS1, ITGB2, SBNO2, ABHD17A, ANKMY1, BID, TMEM203, PCBP4, PLEKHD1, NDOR1, CHIT1,
KCNK17, LINC01891, PTMA, MIR4647, C19orf25, RNU6-45P, H1-8, DCST2, CDC42BPG, ABHD14A-ACY1, DCST1, RBM38, PRPSAP1, PPM1M, ZNF296, RGS19, GRIN3B, TLR9, LINGO4, OPRL1, INPP5A, ADSS1, WBP2, MYBL2, MHENCR,
TMEM235, CDK10, GMEB2, STK11, MIR4722, RXFP4, TMEM151A, MYMX, N4BP3, SYVN1, CDK5RAP3, EMILIN3, NTN5, SLC17A9, TCEA2, RNU6-487P, MLEC, SOX18, STK11IP, GNB3, KRT7, RN7SL449P, MIR6821, PFN3, GSN-AS1,
PNPO, ITGB2-AS1, TMEM121B, SP2-AS1, IRGC, FUT7, MIR623, RNU4ATAC15P, MIR6738, FGF6, LINC01664, RPL3L, MELTF-AS1, FOXH1, MIR1244-1, PGLS, PPP1R16A, INPP4A, CD300A, NDUFB10, C11orf68, BIK, EFNA2, DRAP1, ITPKB-AS1,
ESRP2, LINC01970, KRT7-AS, PIP5KL1, METTL27, AK2, RNPEPL1, HCK, MIR590, AZIN2, MIR6751, MIR2467, SELENOO, ADORA2A, HS3ST3B1, ATP13A2, SLC35B2, RSPH6A, NEIL1, MIR4649, DPM2, MDS2, GRK6, UAP1L1, IRF4,
GRK2, GNLY, ABCA2, CSNK1G2, MIR631, RNA5SP124, SLAMF9, CFAP184, CST9, CALHM1, CDKN1A, SNORA10, MIR181D, PIM3, MIR181C, PANDAR, FAM167A, UNC13D, TMEM91, AP3D1, RENBP, DOT1L, RCOR2, ACY1, JUND,
MIR3188, TMEM72-AS1, ABHD14B, RN7SL121P, SHMT2, PDXP, HCFC1R1, CLDN6, TNFRSF12A, THOC6, RASSF4, LENEP, RNA5SP482, TBC1D4, SNORA64, KRT86, PHF19, SNX31, CLDN9, FUT2, KRI1, RNU6-919P, IRF1, MYBPC2, LINC02908,
COX8A, RMND5B, TGFB1, LBH, S100A5, CABLES2, TXNDC5, KAZALD1, TADA2B, RALGDS, TK1, DBN1, CEMP1, MPG, AFMID, ADD1, BEST4, IGLV11-55, DCST1-AS1, TCL1B, MIR202HG, RHBDF1, SLC6A6, ZBTB48, FOSL1,
NTN3, SRSF3, UNC45A, NHERF1, MIR3615, TESC, TESC-AS1, NAPSA, TRAPPC3, MIR202, NANOS3, FOLR2, RPS2, MIR3161, DLST, MAP7D1, SNHG9, MIR3178, TRERNA1, UMODL1-AS1, MAP2K3, DNASE1L3, ATOH8, DLL4, SNORA78,
PLXND1, ZNF710-AS1, PROCA1, TRIM65, MAPK11, HDDC3, ZBP1, GPR137, PPCDC, MIR9-3HG, LINC01679, SPINK4, RNF126, RNU5E-6P, HPN-AS1, MIR326, FASN, MAP1LC3B, WDFY4, TOR4A, HDAC5, RNU5F-1, FAU, LRRC32, PDLIM7,
SCARB1, MRPL49, ACY3, LAD1, CDKN2D, BFSP2-AS1, RNU6-40P, S100A6, USP3-AS1, RNASEH2B, TBX10, NAA10, ARHGAP4, RAC2, RHBDF2, JMJD4, LINC02356, ITPKB-IT1, RNU6-642P, RNU2-23P, FCHSD2, MAN1B1-DT, CACNB1, RNASEH2B-AS1, RNF151,
MAN1B1, PHETA1, RN7SL380P, TUBB3, EHD1, F12, ANXA11, ADAM15, LKAAEAR1, PEX39, NLRP6, NAPA, ISYNA1, ANAPC11, DNTT, LINC02255, LTBR, LRRC25, LINC01686, TTLL10-AS1, MIR9-3, CD4, GPR162, P3H3, ALYREF,
CALHM2, KIFC2, RPS6KL1, XXYLT1-AS2, PLPP7, TBC1D10A, TIMM13, IGLV6-57, GPR35, PANX2, RFT1, ZFAT-AS1, EMC10, OLFML2B, PRMT7, NCLN, GPT, KLF16, SLC7A6OS, RPL19, S100A3, LINC00656, CADM4, S100A4, CDH15,
IL6R-AS1, RN7SL36P, ZFTRAF1, CLP1, LINC00454, VAV1, RNU5D-1, GARIN5A, MIR6877, LINC00870, S100A2, MIR6773, PHB1, SLC4A3, POLG, DUSP28, WNT7B, MIR1238, ZNHIT2, TTYH3, IL6R, FBXL22, SRP14-DT, RNU6-993P, RBCK1,
TNFRSF13B, SPON2, SNTB1, VEZF1, TMEM86A, STAT5B, RN7SKP17, SRP14, TPI1, IKZF1, BICDL2, NCAPG2, RNU7-140P, EXOC3L4, TTC39A-AS1, SUB1, ARRB1, MIR4746, BHLHA15, VASP, CD44, FSTL3, DEPP1, YPEL4, RAB11FIP1,
CD248, PPP1R27, MIR6822, SYNE3, PLA2G2D, MIR4672, NELFB, SPATA25, CTSA, IQCN, CEL, WDR18, LINC00677, CCDC107, RMI2, NUDT8, NEURL2, BHLHE23, LINC00857, PRAM1, CTBP1-AS, TMEM63A, SPIB, SP7, SLC8A2,
MIR548H2, CCDC183, FGR, DOK3, JARID2-AS1, MTMR1, POLR2E, MIR23A, MATN1, MRPL38, TNFAIP2, RN7SKP213, CD52, SLC33A2, STPG3-AS1, MIR27A, SNORD68, HCN2, RGS16, RNU6-20P, LRRC8D, RAB35, MAVS, KCNJ12, P2RY6,
MIR24-2, USP4, RPL13, F11R, NAT9, LINC01754, SLC38A12, AP5S1, CA11, C1QTNF12, MCRIP1, POU2F2, F13A1, GTSF1L, REXO1, RIN1, MIR192, ACBD5, CPNE7, ZNF385C, LINC02273, DGAT2, TBL3, MIR3198-1, ADGRE5,
NOL4L-DT, UBXN11, BICRAL, MBP, SH2D3A, MIR194-2, MRPS7, GLI1, RNU7-181P, SIGLEC6, KCNC3, CHST15, GGA3, TTLL10, RN7SL385P, TBCC, PTPRS, NDUFB7, RN7SL709P, LINC01342, LINC00686, LINC01150, CLBA1, LINC01819, STPG3,
MIR4692, KHDC4, AKAP9, OCSTAMP, RAI1-AS1, CARINH, PTK6, MARS1, RTN2, ZP3, JARID2, SLC22A31, GCHFR, PCDHGC5, SOCS1, GINS2, TBX1, SPHK1, RNU7-169P, LINC02022, ENDOV, C15orf62, MIR6780A, HSH2D, HVCN1,
PLXDC1, MCAT, AGRN, BSPRY, TMEM270, COXFA4L2, CDH5, ADAM8, ST14, NPB, NTSR1, FOXO6, MIR6760, MIR7112, SH3BP2, SASH3, ALKBH4, SLAMF7, RNU6-767P, ZBTB7A, LRWD1, GPR62, CARD10, NPPA, SBF1,
ATG4D, OVOL1-AS1, OVOL1, ATP11A-AS1, ENDOU, LINC01749, SCX, SCNN1A, EFNA4, PTPRJ-AS1, BAZ2A, RN7SL811P, NOS3, EMILIN1, GLT1D1, PYCR2, LCAT, SLC12A3, CCR6, KDM6B, PROX2, MAP3K14-AS1, BIN1, GRIN2C, CIMIP2A,
PROC, GORASP1, PICK1, P2RY14, B3GNT7, MIF4GD, MIR3692, ZNF862, CSRNP1, CLCN6, MIR7843, MNX1-AS1, HEXD, MIR6741, NFKBIE, TNK2-AS1, DTNBP1, LINC00877, MFSD2A, MNX1, DENND4B, ACTB, MIR194-2HG, STING1, ARAP1,
OGFOD3, TMEM141, TTC21A, CTDSP2, LINC02138, ZSWIM1, MTHFR, RASGRP2, SRMS, MIR5090, NPPB, STARD10, FNDC11, MIR5571, LGALS1, PPP6R1, RN7SL381P, RNA5SP184, MIR6766, STIP1, RN7SL306P, EXOC3, EXOC3-AS1, CCDC57, AEN,
MIR4730, PLD4, KIF2C, LOXL4, ADGRD1-AS1, MIR4731, SH3BP5, P2RY2, RNU1-38P, PRR7-AS1, PRKCB, MAP3K5, LINC02397, C16orf95, IGLL5, BLNK, GRID2IP, PSMB10, C11orf24, RN7SL473P, CCDC85B, ANKRD33B-AS1, MTMR12, MIR4688, KHK,
MAN2C1, LINC01298, TM7SF2, SNN, PRR7, LYN, IFNAR1, RNU4ATAC14P, SLIT1, RNU6-758P, COLGALT1, AP5B1, MIR4487, MIR130A, OST4, MTA1, ZNF428, IGLV10-54, RAD9A, MIR429, C20orf204, RNU6-378P, TSTD1, IGLV3-1, RNU6-1123P,
PRDX5, TRMT112, GGT6, MIR5194, TTC39C-AS1, SLC35H1, CCR10, TFRC, ADCY7, TMEM109, TMEM132A, MIR4632, TMEM119, CETP, ARHGAP9, GID8, KCNA2, UVRAG, MGAT3, SLC35E1, TMEM88, SEMA4C, PREX1, CNTNAP1, DIDO1,
PDPK1, LINC01732, RNU6-454P, LRRC23, DPEP1, MYBBP1A, PALD1, SFXN3, SH3TC1, PDZD7, TMEM201, VENTX, FXYD3, PRDM11, MNX1-AS2, LINC00304, NR1H2, RNU6-497P, AP1M2, PMP22, MIR200A, AIRN, HCRTR1, RNU1-58P, RNU6-535P,
ABHD15-AS1, IGLJ1, KLHDC9, AVPR2, LINC01973, RN7SL236P, PLPBP, ADM2, RNA5SP492, SMCR2, NOL12, TCF25, EPHX1, SNORD38A, UBALD2, NTRK1, CALHM3, ANKRD11, EFNA3, RABL6, SNORA1B, RNU6-797P, CIROZ, ZNF175, MIR6803,
MIR6837, DDX41, PLXNC1, ZNF778, IGLC1, KLHL26, SMOX, LITAF, MIR200B, COL1A1, RN7SL600P, HMG20B, NFATC3, SPG7, TUBB4B, CCL22, FIBP, MCM3, ALOX5AP, SPATC1, GIMAP8, AHNAK, RNU6-1073P, RPL29, CRYBB1,
PAFAH2, MAMSTR, FLAD1, MIR3155A, MIR4257, COMMD4, SLC2A8, LINC02576, SUSD3, KCP, MIR3189, MZB1, FARP2, TP53I13, B9D2, PRKAR2A, TCF23, LINC00570, RCSD1, TDRKH, PACC1, MFSD12, AHNAK2, DMWD, TEX2,
PIK3CD-AS2, PLBD2, CCDC183-AS1, CCDC97, SLC25A22, PRMT2IP, LINC00298, HEXD-IT1, BCAR1, MAP3K2, CLDN4, SLC35E2A, IL10RA, KDM8, BSG, LINC01786, SNAP47, PRKAR2A-AS1, COX4I2, PARP10, OGDH, NOPCHAP1, PANO1, SH2D2A, IGLV4-3,
C1orf226, MIR4783, IGLJ2, CEND1, CYB5D1, ABHD15, TNK2, POLD1, TSPAN1, SNORD46, GPR17, ODAD1, GCK, RIPOR1, MIR3124, UBE2J2, SLC8B1, DNAJB12, MIR138-2, NRROS, RN7SKP78, CARD19, UBOX5-AS1, PIGX, LINC02139,
SH3BP5L, ATP2B4, FAM53B, TDRKH-AS1, LINC01841, EMP3, PPM1N, LINC00592, HDGF, IGLC2, IGKC, RNU6-790P, SLC25A45, E2F3, LINC02874, EEF2K, FBXO31, RMDN3, NPPA-AS1, CLIP2, LINC00452, ANTKMT, MIR3137, FCRLB, RNU6-563P,
TIFAB, RN7SL155P, TEKTIP1, NCMAP, GJD3, RBBP8NL, LRFN4, RAI1, LAG3, TMEM221, LEFTY1, SNORD55, PCDHGC4, HM13, PGGHG, APC2, YWHAG, RNU6-1092P, LASP1NB, MYL11, TSGA10IP, PLEKHH3, INSM1, LINC01730, MED26,
CTRL, NOXO1, GFER, PDXK, LINC01063, RNU6-110P, CLEC17A, SBF2-AS1, RN7SL555P, FRMD8, PLTP, SCNN1D, GRPEL1, MLLT1, NR4A1, TBC1D10B, MIOX, TAPBPL, SLC12A4, CD27-AS1, IGLJ3, RPS8, LINC02035, FGD2, TP53I11,
SSC4D, ADPRHL1, RAB44, FKBP5, PHLPP2, CCR9, IGKJ5, RAB8A, PTTG1IP, PPP5D1P, ADAMTSL4, MIR548O, FOXRED2, PRPF19, RNU6-1231P, RN7SL775P, BRMS1, IGKJ4, IGLC3, G6PC3, LINC01133, CALM3, ZDHHC7, MIR640, PYGM,
HBS1L, SLC43A3, RN7SL337P, SYNGR3, EFNB1, IGKJ3, MED11, FGF22, CHADL, DCANP1, DUSP22, MIDEAS, DBP, MIR4290, MMP25, RNF216-IT1, PCYT2, ADA, TNP2, PPM1J, IGKJ2, TMEM131L, MAN2A2, ZNF853, IGLJ4,
IGLJ5, ARK2N, TCL6, IGKJ1, FN3KRP, YKT6, SPATA46, CRYBA4, CRTC2, CTSZ, HELZ2, PROB1, KLHL6-AS1, LINC00322, MUC1, SH2D4B, MIR6750, GAB2, RIPK1
